Gene list: EIF3H
Species: Homo sapiens
Database: Enrichr library BioPlex 2017
Set type: proteins that physically interact with the named protein or belong to its complex
Resource: http://bioplex.hms.harvard.edu/

Genes (18):
EIF3C EIF3K EIF3D EIF3CL EIF3F CPNE2 EIF3G PSMD12 EIF3E EIF3A RSPH9 EIF3B PRRC2B EIF3I GPBP1L1 EIF3M EIF3L EIF4A1
